Organism: Bos taurus
Source: Gene Ontology annotations
Aspect: biological process
Evidence codes: IEA electronic annotation

Genes annotated directly: involved in, IEA (7):
CEP55, CHRD, EDNRA, FGFR2, FOXE1, GNA11, NOG

Further genes annotated to more specific terms (13):
- HOXA1 (homeobox A1)
- EIF4A3 (eukaryotic translation initiation factor 4A3)
- TIFAB (TIFA inhibitor)
- IRX5 (iroquois homeobox 5)
- TFAP2A (transcription factor AP-2 alpha)
- FREM1 (FRAS1 related extracellular matrix 1)
- NIPBL (NIPBL cohesin loading factor)
- MTHFD1L (methylenetetrahydrofolate dehydrogenase (NADP+ dependent) 1 like)
- NEUROG1 (neurogenin 1)
- TWIST1 (twist family bHLH transcription factor 1)
- RAB23 (RAB23, member RAS oncogene family)
- MEGF8 (multiple EGF like domains 8)
- PDGFRA (platelet derived growth factor receptor alpha)

GO term: cranial skeletal system development
The process whose specific outcome is the progression of a cranial skeletal system over time, from its formation to the mature structure. The cranial skeletal system is the skeletal subdivision of the head, and includes the skull (cranium plus mandible), pharyngeal and/or hyoid apparatus.
Identifier: GO:1904888
Parent terms: is a animal gross anatomical part developmental process
Child terms with annotated genes: embryonic cranial skeleton morphogenesis (8); craniofacial suture morphogenesis (6)
